# GO0004826 phenylalanine trna ligase activity

Organism: Homo sapiens
Source: miEAA, miRWalk GO mature

microRNAs (8):
hsa-let-7a-5p, hsa-miR-100-5p, hsa-miR-193b-3p, hsa-miR-221-3p, hsa-miR-484, hsa-miR-503-5p, hsa-miR-744-5p, hsa-miR-93-3p
